Organism: Homo sapiens
Source: Harmonizome dataset DisGeNET Gene-Disease Associations
Set type: disease
Association: gene-disease associations curated from genetic association studies
Measurement: genetic association by data aggregation from genome-wide association and other genetic association studies

Genes (7):
ASAH2, BCL6, CD79A, IGH, MAL, SDC1, TP53

Gene list: Immunoproliferative Small Intestinal Disease
Link: https://www.disgenet.org/browser/0/1/0/C0021071
